Transcription factor: Spib (Spi-B transcription factor (Spi-1/PU.1 related))
Species: Mus musculus
Database: DoRothEA
Confidence scale: A (highest, curated) to E (lowest, predicted from motifs or co-expression)

Confidence C, negative mode of regulation (1):
Irf7

Confidence C, positive mode of regulation (57):
Arhgap24, Bank1, Bbs9, Bcl11a, Bhlhe40, Camk4, Ccdc88c, Cd40, Cd86, Cdyl, Chl1, Ciita, Cntn4, Dlgap1, Dock10, Ece1, Elmo1, Gmds, Gramd2b, Grm7, Gsdme, Ikzf1, Il16, Il21r, Irag2,
Itgax, Itpr1, Kdm4c, Klhl6, Ndrg1, Nup210, Pax5, Pdcd1lg2, Pik3ap1, Ppfibp2, Prdm1, Rapgef1, Rassf2, Rassf5, Rfx3, Rubcnl, Slc12a3, Sp100, Sp110, St14, Syne2, Tbc1d4, Tenm4, Tnfaip8, Ucp2,
Vopp1, Wnk1, Wnt5b, Wscd2, Xbp1, Zc3h12d, Zfp608
